Set: MP_ABNORMAL_GOLGI_VESICLE_TRANSPORT
Species: Mus musculus
Database: MSigDB 2026.2.Mm, Mammalian Phenotype Ontology
Description: any anomaly in the directed movement of substances into, out of or within the Golgi apparatus, mediated by vesicles
Exact source: MP:0030949

Members (10):
Arcn1, Pfn4, Yif1b, Plp2, Golga2, Rab29, Vps13b, Ap5z1, Pfn3, Lrrk2
